cellular response to fatty acid
Rattus norvegicus, Gene Ontology annotations

Any process that results in a change in state or activity of a cell (in terms of movement, secretion, enzyme production, gene expression, etc.) as a result of a fatty acid stimulus.

Identifier: GO:0071398
Parent terms: is a response to fatty acid; is a cellular response to lipid; is a cellular response to oxygen-containing compound
Child terms with annotated genes: cellular response to jasmonic acid stimulus (3); cellular response to oleic acid (3); cellular response to leptomycin B (4); cellular response to butyrate (4); cellular response to arachidonate (3); cellular response to ionomycin (8)
Aspect: biological process
Evidence codes: IBA biological aspect of ancestor; IDA direct assay; IEA electronic annotation; IEP expression pattern; ISO sequence orthology; ISS sequence or structural similarity

Genes annotated directly (33):
- Acat2 (acetyl-CoA acetyltransferase 2): involved in, IEP PMID:11786296
- Adipor2 (adiponectin receptor 2): involved in, IEP PMID:21194380
- Ager (advanced glycosylation end product-specific receptor): involved in, IEP PMID:22217518
- Aldh2 (aldehyde dehydrogenase 2 family member): involved in, IEP PMID:11463352
- Ccl2 (C-C motif chemokine ligand 2): involved in, IEP PMID:14656734
- Ccn2 (cellular communication network factor 2): involved in, IEP PMID:19625611
- Ccnb1 (cyclin B1): involved in, IEP PMID:14674679
- Cpt1a (carnitine palmitoyltransferase 1A): involved in, IEP PMID:19332540
- Creb1 (cAMP responsive element binding protein 1): involved in, IEP PMID:16382163
- E2f1 (E2F transcription factor 1): involved in, IEP PMID:19180667
- Edn1 (endothelin 1): involved in, IEP PMID:9784597
- Fdps (farnesyl diphosphate synthase): involved in, IEP PMID:15473864
- Ffar2 (free fatty acid receptor 2): involved in, IDA PMID:23589301; IBA; IEA; ISO
- Ffar3 (free fatty acid receptor 3): involved in, IDA PMID:12496283; IBA; ISO
- Hes1 (hes family bHLH transcription factor 1): involved in, IEP PMID:19272428
- Hmgcs2 (3-hydroxy-3-methylglutaryl-CoA synthase 2): involved in, IEP PMID:20508999
- Il1b (interleukin 1 beta): involved in, IEP PMID:23086551
- Jund (JunD proto-oncogene, AP-1 transcription factor subunit): involved in, IEP PMID:30629164
- Kcnk4 (potassium two pore domain channel subfamily K member 4): involved in, IDA PMID:15677687; IEA; ISO
- Nme1 (NME/NM23 nucleoside diphosphate kinase 1): involved in, IEP PMID:19367376
- Nme2 (NME/NM23 nucleoside diphosphate kinase 2): involved in, IEP PMID:19367376
- Olr59 (olfactory receptor 59): involved in, ISS; ISO
- Pdk4 (pyruvate dehydrogenase kinase 4): involved in, ISS; ISO
- Pik3r1 (phosphoinositide-3-kinase regulatory subunit 1): involved in, IEP PMID:17593346
- Ppargc1a (PPARG coactivator 1 alpha): involved in, IEP PMID:22676303
- Ptafr (platelet-activating factor receptor): involved in, IEP PMID:17515866
- Slc2a2 (solute carrier family 2 member 2): involved in, IDA PMID:27568038
- Smarcd1 (SWI/SNF related BAF chromatin remodeling complex subunit D1): involved in, IEP PMID:24615205
- Src (SRC proto-oncogene, non-receptor tyrosine kinase): involved in, IEP PMID:20149623
- Srebf1 (sterol regulatory element binding transcription factor 1): involved in, IEP PMID:19332540
- Tgs1 (trimethylguanosine synthase 1): involved in, IEP PMID:37175791
- Ucp1 (uncoupling protein 1): involved in, IDA PMID:22952235; IEA; ISO
- Xrcc5 (X-ray repair cross complementing 5): involved in, IEP PMID:19180667

Genes annotated directly: involved in, ISO (6):
- Pid1 (phosphotyrosine interaction domain containing 1)
- Ldlr (low density lipoprotein receptor)
- Pdk3 (pyruvate dehydrogenase kinase 3)
- Lpl (lipoprotein lipase)
- Nr1h4 (nuclear receptor subfamily 1, group H, member 4)
- Irs1 (insulin receptor substrate 1)

Further genes annotated to more specific terms (23):
- Akr1c1 (aldo-keto reductase family 1, member C1)
- Akr1c2 (aldo-keto reductase family 1, member C2)
- Akr1c3 (aldo-keto reductase family 1, member C3)
- Ass1 (argininosuccinate synthase 1)
- Camp (cathelicidin antimicrobial peptide)
- Cav3 (caveolin 3)
- Cd4 (Cd4 molecule)
- Cdk4 (cyclin-dependent kinase 4)
- Cldn1 (claudin 1)
- Cps1 (carbamoyl-phosphate synthase 1)
- Dgat2 (diacylglycerol O-acyltransferase 2)
- Hspb1 (heat shock protein family B (small) member 1)
- Id3 (inhibitor of DNA binding 3)
- Kcnk10 (potassium two pore domain channel subfamily K member 10)
- Kcnk2 (potassium two pore domain channel subfamily K member 2)
- Lepr (leptin receptor)
- Oaz1 (ornithine decarboxylase antizyme 1)
- Plcb1 (phospholipase C beta 1)
- Ranbp1 (RAN binding protein 1)
- Ranbp1l1 (RAN binding protein 1 like 1)
- Serpine1 (serpin family E member 1)
- Zc3h12a (zinc finger CCCH type containing 12A)
- Zfp683 (zinc finger protein 683)
